Organism: Homo sapiens
Source: ChEA3 tissue library, hematopoietic
Content: genes co-expressed with the factor in samples of this tissue

Co-expressed genes (300):
MYO15A, SSTR2, DRAXIN, MOGAT3, MOBP, TSPAN10, GGT6, DENND2A, PDE4C, ZNF382, ZNF713, ARPIN, BMPR1A, NPFFR1, PLPP2, TLCD2, CA5A, DACT3, GLB1L3, CHST6, C1orf167, SLC29A4, USHBP1, CFAP221, MYH7B,
PLA2G4C, PKD1L2, WNT9B, ZBTB8B, C2orf92, SCRG1, HAMP, FBXO27, P2RX5-TAX1BP3, CTB-159G17.3, RP11-15G8.1, ADAMTS4, LGI1, RIMS2, TFAP4, KCTD19, C3orf70, SLC24A2, TCF23, CTRC, SLC1A6, MARVELD3, SH2D3A, C5AR2, ZNF843,
ZNF793, APBA3, PGBD5, GTF2IRD1, PTK6, MAS1, PCDHB1, CPT1C, CAMK2B, EFCAB5, KSR2, CCR4, IYD, TTC16, TACC2, LINC03042, PTGR2, TSLIG3C, KIR3DX1, ATP6V0D2, MAGI2, PRKN, RBM22P2, CYP3A43, SCN3B,
ZFP14, CATSPERG, SLC60A2, CCDC198, DISP2, ZNF554, MINAR2, MANSC1, ADAM29, COLEC12, HAP1, DNAL1, UQCRHL, BCAS4, CACNA1A, DOCK8-AS1, AACS, SLC28A2, CHST5, SULT2A1, HINFP, CA6, CYP1A2, SPIRE2, KCNK3,
SLC7A14, PROSER3, DAPK2, OPA3, HCAR1, FITM2, ZNF707, SHISA9, MOCS3, OPRD1, SYNPO2L, WTIP, SLITRK2, PRELP, HMGB1P39, SCIN, SLC16A10, CCDC27, RP11-111M22.2, RP11-286N22.8, AC073065.3, ZNF483, POPDC1, SNX29P2, ANKS4B,
YWHAQP5, TRIM73, ZNF674, CTD-2547L16.3, RNF207, FBXO48, MAPT, C6orf132, CYP4F8, AL354828.1, ANKS1B, PRSS27, ARHGEF4, AC016712.1, GTF2IRD2, SOX13, BHMT, PSPN, CCL16, ZNF114, RP11-58E21.1, LRRC74B, RPLP0P2, PPP5D1P, AP4S1,
TMEM130, FUT2, STRA6, ZNF969P, KCNG4, MGAT4C, CFAP74, ATCAY, ZNF19, ITIH5, PTPN3, GHR, TYRO3, ETFBKMT, SAMD5, PIGR, SYP, CFAP251, CEP43, PCDHA5, PTGIR, SERPINA10, VSTM4, FFAR4, ONECUT3,
NMNAT1, PRR27, MRPS17P1, Z97634.3, DENND2C, GREB1, MIR9-1HG, LRTM1, KLB, PCDHA9, FAM221A, GEMIN6, RFTN2, ZNF716, ACBD7, AC074019.2, DMWD, ZNF383, RERG, AC110926.4, CCDC40, RSPH10B2, ZFR2, MPV17L, CCNB3P1,
C4orf36, EMP2, ADGRF1, CEP126, LIPG, HSPA4L, NOS1, LRMDA, KCNE4, STMND1, ZBTB8A, ZNF519, SLC36A2, CX3CL1, RND1, GIPR, NPHP1, LASP1NB, MDS2, CAPS, ZNF385C, MTFMT, CCBE1, SLC47A1, ASB18,
RP13-130D24.1, CNKSR3, SLC52A1, RP1-296G17.3, AC008132.13, KIF6, GDA, RGS9, MPLKIP, TERB1, WDR97, LCTL, FARP1, SLC1A2, ZNF556, CA14, PYGM, COX6B2, CYP3A5, HFE, A1BG, ACOXL, PLA2G4D, PRR19, CLCN2,
GALNT16, CNDP1, RSPH10B, DNAH7, MAST1, HERC2P8, PDP2, SLC25A16, TIPE3, SVOP, AGBL4, KCNJ6, HERC2P5, GALR1, MALL, SAG, IQANK1, HES2, HYAL4, RBFOX3, SLC51A, TMPRSS4, FAM227A, GPR157, MYLK3,
TRPM1, SHH, AS3MT, ADAMTSL3, ZNF527, CTC-543D15.1, EML1, DNAJC22, CTC-281F24.3, EFCAB12, OTUD7B, SLC35E3, TTYH1, SLC14A2, CTB-147N14.7, BDH1, LRRC36, KCNJ5, RP11-382D8.5, AC009947.2, CCDC30, AC005086.3, ABCB5, RP11-44F14.1, ST8SIA1

Transcription factor: ZNF774 (zinc finger protein 774)
